microRNA set: Srsf1
Species: Mus musculus
Database: miEAA, miRTarBase mature

microRNAs (5):
- mmu-miR-28a-5p
- mmu-miR-24-3p
- mmu-miR-505-3p
- mmu-miR-362-5p
- mmu-miR-190a-5p
